Lung v1-L1-Neuroendocrine
Homo sapiens, Enrichr library Azimuth 2023

Set type: marker genes of a cell type
Resource: https://azimuth.hubmapconsortium.org/

Genes (9):
SCGN TENT5A BEX1 EGR1 PRDX2 CPE NENF SEC11C CHGA
